Organism: Homo sapiens
Source: KEA3, HIPPIE library
Content: binding partners from HIPPIE

Interacting proteins (9):
- CASP3 (caspase 3)
- CCT7 (chaperonin containing TCP1 subunit 7)
- H1-5 (H1.5 linker histone, cluster member)
- KLHL2 (kelch like family member 2)
- KLHL3 (kelch like family member 3)
- NEDD4L (NEDD4 like E3 ubiquitin protein ligase)
- SPDL1 (spindle apparatus coiled-coil protein 1)
- TSC22D2 (TSC22 domain family member 2)
- TSC22D4 (TSC22 domain family member 4)

Kinase: WNK3 (WNK lysine deficient protein kinase 3)
